# cystathionine gamma-synthase activity

Organism: Arabidopsis thaliana
Source: Gene Ontology annotations
Aspect: molecular function
Evidence codes: IDA direct assay; IEA electronic annotation; ISS sequence or structural similarity

Catalysis of the reaction: L-cysteine + O-succinyl-L-homoserine = H+ + L,L-cystathionine + succinate.

Genes annotated directly (2):
- AT1G33320 (Pyridoxal phosphate (PLP)-dependent transferases superfamily protein): enables, IEA; ISS
- MTO1 (Pyridoxal phosphate (PLP)-dependent transferases superfamily protein): enables, IDA PMID:9531508; IEA; ISS PMID:7816049

Identifier: GO:0003962
Synonyms: CTT gamma synthase activity; cystathionine g-synthase activity; cystathionine gamma synthase activity; O-succinyl-L-homoserine (thiol)-lyase activity; O-succinyl-L-homoserine succinate-lyase activity
Parent terms: is a transferase activity, transferring alkyl or aryl (other than methyl) groups
